Gene set: gastroduodenitis
Species: Homo sapiens
Database: Harmonizome dataset DISEASES Text-mining Gene-Disease Association Evidence Scores
Set type: disease
Association: gene-disease associations from automated text-mining of biomedical literature
Measurement: association by text-mining

Genes (27):
- FGD5 (FYVE, RhoGEF and PH domain containing 5)
- GAST (gastrin)
- ZBTB32 (zinc finger and BTB domain containing 32)
- LCT (lactase)
- DYNLT1 (dynein light chain Tctex-type 1)
- CPN1 (carboxypeptidase N subunit 1)
- CD79A (CD79a molecule)
- LDHA (lactate dehydrogenase A)
- GH1 (growth hormone 1)
- RAG2 (recombination activating 2)
- C4A (complement C4A (Chido/Rodgers blood group))
- CD4 (CD4 molecule)
- CD68 (CD68 molecule)
- FLNA (filamin A)
- ATP12A (ATPase H+/K+ transporting non-gastric alpha2 subunit)
- ATP4A (ATPase H+/K+ transporting subunit alpha)
- PLG (plasminogen)
- CBS (cystathionine beta-synthase)
- MAOB (monoamine oxidase B)
- CAT (catalase)
- GUSB (glucuronidase beta)
- GZMB (granzyme B)
- MRAP (melanocortin 2 receptor accessory protein)
- EHF (ETS homologous factor)
- FUT4 (fucosyltransferase 4)
- LTF (lactotransferrin)
- CST3 (cystatin C)
